ME2 (Homo sapiens): relations recorded in curated interaction databases

ME2 interacts with AARS2 (BioGRID) [PMID 34079125]; ACAD9 (BioGRID) [PMID 32877691]; AIFM1 (BioGRID) [PMID 34079125]; ATIC (IntAct) [PMID 17353931]; AUH (BioGRID) [PMID 32877691]; BIRC3 (BioGRID) [PMID 30948266]; C1QBP (BioGRID) [PMID 32877691]; C9orf78 (BioGRID) [PMID 35241646]; CAPZB (BioGRID) [PMID 35271311]; CCDC90B (BioGRID) [PMID 32877691]; CLPP (BioGRID) [PMID 31536960, 32628020]; COL11A1 (BioGRID) [PMID 31536960]; COX4I1 (BioGRID) [PMID 34079125]; COX8A (BioGRID) [PMID 34079125]; CS (BioGRID) [PMID 32877691, 34079125]; DYNLL1 (HPRD) [PMID 14760703]; EXD2 (BioGRID) [PMID 32877691]; FASTKD2 (BioGRID) [PMID 32877691]; GATD3 (BioGRID) [PMID 32877691]; GFM1 (BioGRID) [PMID 32877691]; HABP4 (BioGRID) [PMID 28695742]; HINT2 (BioGRID) [PMID 32877691]; HNRNPL (BioGRID) [PMID 28611215]; HSCB (IntAct/BioGRID) [PMID 28380382, 33957083]; HSPA1A (BioGRID) [PMID 32687490].
ME2 interacts with HSPA1B (BioGRID) [PMID 32687490]; HSPA7 (BioGRID) [PMID 32687490]; HSPA8 (BioGRID) [PMID 32687490]; HSPD1 (IntAct/BioGRID) [PMID 29568061]; IDH3A (BioGRID) [PMID 31536960]; IFT25 (BioGRID) [PMID 35271311]; IMMP2L (IntAct/BioGRID) [PMID 31617661]; KDM4C (IntAct/BioGRID) [PMID 24981860]; LDHB (BioGRID) [PMID 31536960]; LRPPRC (BioGRID) [PMID 32877691]; LRRK2 (IntAct) [PMID 31046837]; MAPT (IntAct) [PMID 35063084]; MCM2 (BioGRID) [PMID 25963833]; MCUB (BioGRID) [PMID 32877691]; MCUR1 (BioGRID) [PMID 32877691]; MDH2 (BioGRID) [PMID 32877691]; METTL17 (BioGRID) [PMID 32877691]; MGST3 (IntAct) [PMID 29568061]; MRM1 (BioGRID) [PMID 29568061]; MRPL11 (BioGRID) [PMID 32877691]; MRPL58 (IntAct/BioGRID) [PMID 20186120]; MRPS26 (BioGRID) [PMID 32877691]; MRRF (BioGRID) [PMID 32877691]; MTG1 (BioGRID) [PMID 32877691]; MTG2 (BioGRID) [PMID 32877691].
ME2 interacts with MTIF2 (BioGRID) [PMID 32877691]; MTRF1 (BioGRID) [PMID 32877691]; MTRF1L (BioGRID) [PMID 32877691]; MYLK (IntAct/BioGRID) [PMID 32707033]; NAA40 (BioGRID) [PMID 33916271]; NTRK1 (BioGRID) [PMID 25921289]; OAT (BioGRID) [PMID 31536960]; OGT (BioGRID) [PMID 32994395]; PAICS (BioGRID) [PMID 31536960]; PDHA1 (BioGRID) [PMID 34079125]; PDK1 (IntAct/BioGRID) [PMID 29568061]; PHB1 (BioGRID) [PMID 27025967]; PMPCA (BioGRID) [PMID 32877691]; PMPCB (BioGRID) [PMID 32877691]; PRDX4 (BioGRID) [PMID 31536960]; PRKN (BioGRID) [PMID 35509820]; PYCR1 (BioGRID) [PMID 31536960]; PYCR2 (BioGRID) [PMID 31536960]; RAB11A (IntAct) [PMID 17353931]; RCN2 (BioGRID) [PMID 31536960]; RIGI (BioGRID) [PMID 32513696]; SERBP1 (BioGRID) [PMID 28695742]; SHMT2 (BioGRID) [PMID 31536960]; SIRT4 (IntAct) [PMID 25525879]; SIRT7 (BioGRID) [PMID 22586326].
ME2 interacts with SOCS6 (BioGRID) [PMID 28883622]; SSBP1 (BioGRID) [PMID 32877691]; STAU1 (BioGRID) [PMID 30948266]; TBCC (BioGRID) [PMID 35831314]; TBRG4 (BioGRID) [PMID 32877691]; TMEM184A (IntAct/BioGRID) [PMID 28514442, 33961781]; TRAP1 (BioGRID) [PMID 34079125]; TRIM67 (BioGRID) [PMID 36215168]; TRMT61B (IntAct/BioGRID) [PMID 29568061]; TRUB2 (BioGRID) [PMID 32877691]; TSFM (BioGRID) [PMID 32877691]; USP15 (IntAct) [PMID 17353931]; WDR77 (BioGRID) [PMID 28977470]; WNK1 (IntAct) [PMID 17353931]; YTHDF3 (BioGRID) [PMID 35831314].